Organism: Homo sapiens
Source: Harmonizome dataset HMDB Metabolites of Enzymes
Set type: metabolite
Association: protein-metabolite associations by manual literature curation
Measurement: association by literature curation

Genes (34):
- APOA1 (apolipoprotein A1)
- APOA4 (apolipoprotein A4)
- APOA5 (apolipoprotein A5)
- APOB (apolipoprotein B)
- APOC3 (apolipoprotein C3)
- APOE (apolipoprotein E)
- CD36 (CD36 molecule (CD36 blood group))
- CEL (carboxyl ester lipase)
- CES1 (carboxylesterase 1)
- CETP (cholesteryl ester transfer protein)
- CPT1A (carnitine palmitoyltransferase 1A)
- CPT1B (carnitine palmitoyltransferase 1B)
- CPT2 (carnitine palmitoyltransferase 2)
- DGAT1 (diacylglycerol O-acyltransferase 1)
- DGAT2 (diacylglycerol O-acyltransferase 2)
- LIPA (lipase A, lysosomal acid type)
- LIPC (lipase C, hepatic type)
- LIPE (lipase E, hormone sensitive type)
- LIPF (lipase F, gastric type)
- LIPG (lipase G, endothelial type)
- LPL (lipoprotein lipase)
- MGLL (monoglyceride lipase)
- MOGAT1 (monoacylglycerol O-acyltransferase 1)
- MOGAT2 (monoacylglycerol O-acyltransferase 2)
- MOGAT3 (monoacylglycerol O-acyltransferase 3)
- MTTP (microsomal triglyceride transfer protein)
- P4HB (prolyl 4-hydroxylase subunit beta)
- PLB1 (phospholipase B1)
- PNLIP (pancreatic lipase)
- PNLIPRP1 (pancreatic lipase related protein 1)
- PNLIPRP2 (pancreatic lipase related protein 2 (gene/pseudogene))
- PNPLA3 (patatin like domain 3, 1-acylglycerol-3-phosphate O-acyltransferase)
- PNPLA4 (patatin like domain 4, phospholipase and triacylglycerol lipase)
- SLC27A1 (solute carrier family 27 member 1)

Gene list: TG(15:0/20:2n6/20:4(8Z,11Z,14Z,17Z))
Link: http://www.hmdb.ca/metabolites/HMDB43477
